Organism: Homo sapiens
Source: MSigDB 2026.2.Hs, GO biological process

Members (7):
RBP4, LHX1, NIPBL, TGFB2, WNT7A, STRA6, GATA3

Set: GOBP_UTERUS_DEVELOPMENT
uterus development
Exact source: GO:0060065
